# positive regulation of neuroinflammatory response

Organism: Homo sapiens
Source: Harmonizome dataset GO Biological Process Annotations 2023
Set type: biological process
Association: gene-biological process associations from curated gene annotations
Measurement: association by literature curation

Genes (13):
- CCL3 (C-C motif chemokine ligand 3)
- IL18 (interleukin 18)
- IL1B (interleukin 1 beta)
- IL33 (interleukin 33)
- IL6 (interleukin 6)
- MMP8 (matrix metallopeptidase 8)
- NUPR1 (nuclear protein 1, transcriptional regulator)
- PLCG2 (phospholipase C gamma 2)
- TAFA3 (TAFA chemokine like family member 3)
- TNF (tumor necrosis factor)
- TREM2 (triggering receptor expressed on myeloid cells 2)
- TTBK1 (tau tubulin kinase 1)
- UXT (ubiquitously expressed prefoldin like chaperone)

Link: http://amigo.geneontology.org/amigo/term/GO_0150078
